Transcription factor: RFX1 (regulatory factor X1)
Species: Homo sapiens
Database: ChEA3 tissue library, fibroblast
Content: genes co-expressed with the factor in samples of this tissue

Co-expressed genes (300):
HMGB1P46, SNRPEP7, AC108059.2, GNL2P1, RP11-377K22.2, SEPTIN10P1, RP11-23J9.6, HMGN2P23, AC090286.2, ECEL1P2, RPS15AP38, COX20P2, BOLA1, AC000041.8, EP400, AC091304.1, CTD-2031P19.4, RPL41P5, THAP7, RP11-536P16.2, PPP1R3D, LRRC37A7P, OR6K1P, SNF8, EFCAB14P1,
HERC2P7, RP11-283C24.2, SYCE1, DNLZ, CCDC71, RAD21, RP11-419L20.2, NFKBIB, LIPA, AC013399.3, RP11-334A14.2, AC012493.1, DDX59, AC007365.4, BTBD7, RP11-321C24.4, COX7B2, CEP295NL, DDX20, AC068657.2, CH17-184J24.1, IFI27L2, GINS2, VEPH1, KPNA4,
RP5-1009N12.1, SETP3, AC005786.3, KRT18P24, SH3BP4, AP001052.1, RP11-174N3.4, RPSAP26, SLC5A6, NBPF9, CTD-2666L21.3, IRF5, NRBF2P4, USP34, SEC13, PMCHL2, GAPDHP66, RP11-326C3.16, TMCC3, APIP, RPL12P2, PABIR2, MCCC1, RP3-476K8.4, HTATSF1,
RP11-624L12.1, RP3-468K18.5, AC073072.1, TMCO2, TMPRSS7, CIB2, CCDC171, HMGN2P4, RP5-961K14.2, COL20A1, DCTN1, TTLL2, HEATR6, CCDC137, RP3-370M22.8, AC243587.1, HMGN2P5, RP3-347M6.2, RPL12P11, TMEM210, BOLA2P2, FRG1KP, COQ7, ZNF182, EEA1,
RP11-383G10.3, GUSBP3, CLEC1A, RP11-124L9.1, ZNF160, PPARD, CUX1, SRR, ZCCHC4, RP11-248J23.5, PDP2, PRDM16, POC1B-GALNT4, C10orf143, RP11-134E15.2, RP11-34P1.2, SULT1C4, RP11-673C5.1, CPSF7, EEF1G, RP11-515E23.1, DHX8, KMT5C, PTGES3P3, RP11-492D6.3,
SLC22A9, RP11-77K12.1, MRNIP, CAMKK2, RAPGEF1, OBSCN-AS1, SAXO5, TMEM236, RP11-570L14.1, EIF4G1, KAT7, MED19, BCL7C, LRRFIP1, TRIM44, RAB11FIP3, IL17RD, OTUD5, FAM110C, RP11-244E17.1, RP11-641D5.1, CCDC13, KBTBD11-OT1, REEP4, KIF19,
RABEP1, RP13-198D9.4, RNY4P13, DTX2, DRC12, NSRP1, ARPC4, PPP1CA, CHMP4C, CYP2B7P, RP11-334L9.1, LRRC10, HSP90AB2P, MPHOSPH8, NSRP1P1, RHBDF2, ATP5IF1, HRG, PBDC1, TCEA1P2, PTPN2, DMBX1, FAAP20, RP5-1174J21.1, ZBTB3,
STYX, CHD9, RP11-64B16.2, RP11-99A14.1, TPRXL, CLEC4M, ATXN2L, KMT2B, MAP3K6, MROH7-TTC4, LDHC, AP2A1, SHH, AADAT, FBRSL1, RCSD1, ABCC10, RPH3A, INGX, AC092933.4, EFCAB10, PANO1, SF3A1, RPS7P14, CH17-60O17.11,
IGHVII-44-2D, ECE1, ERCC5, AOC4P, PDAP1, STKLD1, SHROOM4, MIDN, RPS6KB2, CRACR2A, SUPT20H, AC007347.1, UBE2K, GFI1B, LUC7L3, CELA2A, AKR1D1, RP11-563H6.1, MTA1, GRK2, PAQR7, ZBTB49, LRTM1, PCDHB11, MKRN3,
AC073657.1, PLEKHG2, FLG2, GTPBP2, KPTN, HMGXB4, EPB41L2, SAFB2, SF3A2, KCTD1, PRR12, ANAPC2, TMEM156, PCDHGA2, CDK10, CTDSP1, RASGRP1, HMGB1P12, SCARF1, SUPT16H, MORC3, ATP13A1, OLA1P3, HOGA1, LYPD5,
ORAI1, AKAP7, PLIN2, DIS3L, SRRM1, MRI1, SCAF1, AP1B1, TRPC4, KHSRP, SLC24A1, ATP6AP1L, MIXL1, RAVER1, CDK5RAP2, NCOR2, UBTF, NPM1P40, GABRG3, PRMT8, MAST1, RAB35, SMARCC2, THAP12, LLGL2,
REXO1, TBC1D30, CCNJ, ATP5F1D, ATXN7L3, PELP1, RPL28, DENND1A, RP11-730A19.5, CCDC159, TRPM8, MOG, RP4-701O16.5, PRKCSH, ZNRF3, CD209, HNRNPM, ZMAT2, PPP1R37, CHERP, MRPS22, ZNF865, TNFSF13B, TOPORS, CORO7
